acromelic frontonasal dysostosis
Rattus norvegicus, Rat Genome Database disease ontology annotations

A dysostosis characterized by cranium bifidum, severe hypertelorism, median cleft lip and palate, nasal bifurcation, brachycephaly, large fontanelle, tibial hemimelia, preaxial polydactyly of the feet and brain malformations and that has material basis in heterozygous mutation in the ZSWIM6 gene on chromosome 5q12.

Identifier: DOID:0060342
Synonyms: AFND; Toriello syndrome
Parent terms: is a autosomal dominant disease; is a Mandibulofacial Dysostosis
Evidence codes: ISO sequence orthology

Genes annotated directly (1):
- Zswim6 (zinc finger, SWIM-type containing 6): ISO from CTD; ISO from OMIM; ISO from ClinVar PMID:25741868
